Organism: Bos taurus
Source: Gene Ontology annotations
Aspect: biological process
Evidence codes: IEA electronic annotation; ISA sequence alignment; ISS sequence or structural similarity

Genes annotated directly (3):
- KCNMA1 (potassium calcium-activated channel subfamily M alpha 1): involved in, ISA PMID:8973172
- PPP3CA (protein phosphatase 3 catalytic subunit alpha): involved in, ISS
- CAPN3 (calpain 3): involved in, ISS

Genes annotated directly: involved in, IEA (12):
- AHCYL1 (adenosylhomocysteinase like 1)
- CALM2 (calmodulin 2)
- FGG (fibrinogen gamma chain)
- ITPR3 (inositol 1,4,5-trisphosphate receptor type 3)
- PDCD6 (programmed cell death 6)
- PEF1 (penta-EF-hand domain containing 1)
- SLC25A12 (solute carrier family 25 member 12)
- SLC25A13 (solute carrier family 25 member 13)
- THBS1 (thrombospondin 1)
- TRPC1 (transient receptor potential cation channel subfamily C member 1)
- TRPV6 (transient receptor potential cation channel subfamily V member 6)
- VPS54 (VPS54 subunit of GARP complex)

Further genes annotated to more specific terms (46):
- A0A3Q1MR28
- ACER1 (alkaline ceramidase 1)
- ADCY1 (adenylate cyclase 1)
- ADGRV1 (adhesion G protein-coupled receptor V1)
- ALOX15 (arachidonate 15-lipoxygenase)
- CALM (calmodulin-like)
- CARF
- CASR
- CHP2 (calcineurin like EF-hand protein 2)
- CLIC4 (chloride intracellular channel 4)
- CPNE1 (copine 1)
- CPNE2 (copine 2)
- CPNE3 (copine 3)
- CPNE5 (copine 5)
- CPNE6 (copine 6)
- CPNE7 (copine 7)
- DPEP1 (dipeptidase 1)
- ECT2 (epithelial cell transforming 2)
- GHRH (growth hormone releasing hormone)
- GUCA1A (guanylate cyclase activator 1A)
- HPCA (hippocalcin)
- IQGAP1 (IQ motif containing GTPase activating protein 1)
- ITPKC (inositol-trisphosphate 3-kinase C)
- KCNH1 (potassium voltage-gated channel subfamily H member 1)
- KCNMB1 (potassium calcium-activated channel subfamily M regulatory beta subunit 1)
- KCNMB2 (potassium calcium-activated channel subfamily M regulatory beta subunit 2)
- KCNMB4 (potassium calcium-activated channel subfamily M regulatory beta subunit 4)
- LGMN (legumain)
- MCOLN1 (mucolipin TRP cation channel 1)
- MEF2A (myocyte enhancer factor 2A)
- MEF2C (myocyte enhancer factor 2C)
- MICU3
- NEUROD2 (neuronal differentiation 2)
- PKD2 (polycystin 2, transient receptor potential cation channel)
- PLCG2 (phospholipase C gamma 2)
- PPIF (peptidylprolyl isomerase F)
- RASA4B (RAS p21 protein activator 4B)
- RASAL1 (RAS protein activator like 1)
- RYR2 (ryanodine receptor 2)
- SCN5A (sodium voltage-gated channel alpha subunit 5)
- SLC25A24 (solute carrier family 25 member 24)
- SMPD1 (sphingomyelin phosphodiesterase 1)
- STIM1 (stromal interaction molecule 1)
- TRPM2 (transient receptor potential cation channel subfamily M member 2)
- TUBA1A (tubulin, alpha 1a)
- WNT5A (Wnt family member 5A)

GO term: response to calcium ion
Any process that results in a change in state or activity of a cell or an organism (in terms of movement, secretion, enzyme production, gene expression, etc.) as a result of a calcium ion stimulus.
Identifier: GO:0051592
Synonyms: response to Ca2+ ion
Parent terms: is a response to metal ion
Child terms with annotated genes: detection of calcium ion (9); cellular response to calcium ion (39)
